Organism: Homo sapiens
Source: TransmiR v3, ChIP-seq

Level 1: binding at a predicted promoter (195):
hsa-mir-3605, hsa-mir-603, hsa-mir-4740, hsa-mir-4309, hsa-mir-548al, hsa-mir-6081, hsa-mir-2861, hsa-mir-4278, hsa-mir-5187, hsa-mir-1284, hsa-mir-6731, hsa-mir-218-1, hsa-mir-563, hsa-mir-181a-2, hsa-mir-4793, hsa-mir-3180-2, hsa-mir-5707, hsa-mir-6511a-2, hsa-mir-3180-1, hsa-let-7d, hsa-mir-3145, hsa-mir-6787, hsa-mir-12119, hsa-mir-4437, hsa-mir-4659b,
hsa-mir-4658, hsa-let-7b, hsa-mir-6753, hsa-mir-641, hsa-mir-642a, hsa-mir-601, hsa-mir-3650, hsa-mir-548z, hsa-mir-4640, hsa-mir-3196, hsa-mir-5584, hsa-mir-1243, hsa-mir-3671, hsa-mir-1539, hsa-mir-616, hsa-mir-550a-1, hsa-mir-6859-1, hsa-mir-6077, hsa-mir-6829, hsa-mir-1227, hsa-mir-10a, hsa-mir-4802, hsa-mir-548e, hsa-mir-4685, hsa-mir-4784,
hsa-mir-6770-2, hsa-mir-10526, hsa-mir-2276, hsa-mir-6737, hsa-mir-5093, hsa-mir-151a, hsa-mir-3180-5, hsa-mir-4530, hsa-mir-6132, hsa-mir-661, hsa-mir-146a, hsa-let-7a-3, hsa-mir-584, hsa-mir-4678, hsa-mir-4308, hsa-mir-101-1, hsa-mir-4515, hsa-mir-6772, hsa-mir-4312, hsa-mir-4496, hsa-mir-10523, hsa-mir-8082, hsa-mir-4738, hsa-mir-6516, hsa-mir-4280,
hsa-mir-3927, hsa-mir-3680-2, hsa-mir-10525, hsa-mir-3619, hsa-mir-27a, hsa-mir-24-2, hsa-mir-4755, hsa-mir-4681, hsa-mir-3960, hsa-mir-10393, hsa-mir-5188, hsa-mir-1180, hsa-mir-10399, hsa-mir-6814, hsa-mir-9903, hsa-mir-3191, hsa-mir-6843, hsa-mir-3130-2, hsa-mir-9986, hsa-mir-6799, hsa-mir-589, hsa-mir-6789, hsa-mir-6730, hsa-mir-3180-3, hsa-mir-320a,
hsa-mir-608, hsa-mir-6505, hsa-mir-607, hsa-mir-4751, hsa-mir-629, hsa-mir-23a, hsa-mir-7150, hsa-mir-885, hsa-mir-4644, hsa-mir-3661, hsa-mir-12128, hsa-mir-6842, hsa-mir-4660, hsa-mir-6762, hsa-mir-181b-2, hsa-mir-4425, hsa-let-7f-1, hsa-mir-3188, hsa-mir-3193, hsa-mir-4258, hsa-mir-1256, hsa-mir-7850, hsa-mir-4276, hsa-mir-4260, hsa-mir-6826,
hsa-mir-11401, hsa-mir-4726, hsa-mir-3198-2, hsa-mir-3159, hsa-mir-3648-2, hsa-mir-1225, hsa-mir-4648, hsa-mir-548s, hsa-mir-6889, hsa-mir-612, hsa-mir-6784, hsa-mir-4734, hsa-mir-3190, hsa-mir-320e, hsa-mir-4796, hsa-let-7a-1, hsa-mir-568, hsa-mir-5087, hsa-mir-582, hsa-mir-6079, hsa-mir-548h-2, hsa-mir-125b-1, hsa-mir-3157, hsa-mir-10396a, hsa-mir-23b,
hsa-mir-4479, hsa-mir-5698, hsa-mir-6800, hsa-mir-6745, hsa-mir-12136, hsa-mir-4676, hsa-mir-4774, hsa-mir-3660, hsa-mir-130a, hsa-mir-153-2, hsa-mir-632, hsa-mir-548v, hsa-mir-6529, hsa-mir-4672, hsa-mir-5004, hsa-mir-4690, hsa-mir-12122, hsa-mir-9718, hsa-mir-4716, hsa-mir-7973-2, hsa-mir-1244-3, hsa-mir-9898, hsa-mir-5088, hsa-mir-5787, hsa-mir-3150b,
hsa-mir-6738, hsa-mir-92b, hsa-mir-3202-2, hsa-mir-6870, hsa-mir-4465, hsa-mir-27b, hsa-mir-24-1, hsa-mir-3129, hsa-mir-4763, hsa-mir-4733, hsa-mir-3142, hsa-mir-4442, hsa-mir-197, hsa-mir-5696, hsa-mir-595, hsa-mir-4645, hsa-mir-6872, hsa-mir-6773, hsa-mir-3944, hsa-mir-4729

Level 2: binding at a promoter supported by high-throughput data (142):
- hsa-mir-3134
- hsa-mir-2277
- hsa-mir-4771-2
- hsa-mir-3140
- hsa-let-7a-2
- hsa-mir-6770-1
- hsa-mir-1322
- hsa-mir-7705
- hsa-mir-1306
- hsa-mir-6857
- hsa-mir-6511b-1
- hsa-mir-7106
- hsa-mir-6766
- hsa-mir-4735
- hsa-mir-1248
- hsa-mir-3677
- hsa-mir-103a-1
- hsa-mir-6866
- hsa-mir-593
- hsa-mir-1278
- hsa-mir-3189
- hsa-mir-628
- hsa-mir-6853
- hsa-mir-6886
- hsa-mir-4512
- hsa-mir-26a-2
- hsa-mir-4435-2
- hsa-mir-580
- hsa-mir-4453
- hsa-mir-933
- hsa-mir-3614
- hsa-let-7i
- hsa-mir-6758
- hsa-mir-6790
- hsa-mir-6839
- hsa-mir-4646
- hsa-mir-3153
- hsa-mir-3163
- hsa-mir-4651
- hsa-mir-5091
- hsa-mir-4511
- hsa-mir-29a
- hsa-mir-30c-1
- hsa-mir-122
- hsa-mir-6851
- hsa-mir-4446
- hsa-mir-6885
- hsa-mir-636
- hsa-mir-4677
- hsa-mir-1292
- hsa-mir-6125
- hsa-mir-1303
- hsa-mir-6769a
- hsa-mir-5094
- hsa-mir-3165
- hsa-mir-3662
- hsa-mir-544b
- hsa-mir-4517
- hsa-mir-6844
- hsa-mir-4680
- hsa-mir-5193
- hsa-mir-30b
- hsa-mir-1254-1
- hsa-mir-5009
- hsa-mir-4753
- hsa-mir-6802
- hsa-mir-29b-1
- hsa-mir-7110
- hsa-mir-4307
- hsa-mir-215
- hsa-mir-765
- hsa-mir-6748
- hsa-mir-6890
- hsa-mir-30e
- hsa-mir-6780b
- hsa-mir-567
- hsa-mir-4745
- hsa-mir-6804
- hsa-mir-664a
- hsa-mir-4706
- hsa-mir-6741
- hsa-mir-194-1
- hsa-mir-4529
- hsa-mir-4707
- hsa-mir-6770-3
- hsa-mir-21
- hsa-mir-6878
- hsa-mir-425
- hsa-mir-6832
- hsa-mir-7703
- hsa-mir-4485
- hsa-mir-6776
- hsa-mir-4470
- hsa-mir-6875
- hsa-mir-192
- hsa-mir-6759
- hsa-mir-6831
- hsa-mir-624
- hsa-mir-33a
- hsa-mir-6747
- hsa-mir-3607
- hsa-mir-194-2
- hsa-mir-630
- hsa-mir-3942
- hsa-mir-6827
- hsa-mir-2278
- hsa-mir-191
- hsa-mir-100
- hsa-mir-4506
- hsa-mir-6755
- hsa-mir-3144
- hsa-mir-548d-1
- hsa-mir-6852
- hsa-mir-6743
- hsa-mir-7706
- hsa-mir-761
- hsa-mir-4435-1
- hsa-mir-3615
- hsa-mir-30d
- hsa-mir-6807
- hsa-mir-6816
- hsa-mir-4727
- hsa-mir-6803
- hsa-mir-4730
- hsa-mir-940
- hsa-mir-6511a-1
- hsa-mir-6846
- hsa-mir-6751
- hsa-mir-555
- hsa-mir-3128
- hsa-mir-6723
- hsa-mir-6868
- hsa-mir-499a
- hsa-mir-4750
- hsa-mir-4781
- hsa-mir-34a
- hsa-mir-4657
- hsa-mir-3618
- hsa-mir-4444-1
- hsa-mir-6824
- hsa-mir-6819
- hsa-mir-3122

Transcription factor: STAT2 (signal transducer and activator of transcription 2)
